Organism: Homo sapiens
Source: Alliance of Genome Resources disease annotations
Evidence codes: IAGP association of genotype and phenotype

Associated genes (1):
- CISD2 (CDGSH iron sulfur domain 2): implicated, IAGP PMID:17846994; IAGP

Disease: Wolfram syndrome 2
An autosomal recessive neurodegenerative disorder characterized by diabetes mellitus, high frequency sensorineural hearing loss, optic atrophy or neuropathy, and defective platelet aggregation resulting in peptic ulcer bleeding. It has material basis in autosomal recessive inheritance of homozygous or compound heterozygous mutation in the CISD2 gene on chromosome 4q24.
Identifier: DOID:0110630
Synonyms: CISD2-RELATED CONDITION; WFS2
Parent terms: is a autosomal recessive disease; is a sensorineural hearing loss; is a Wolfram syndrome; is a mitochondrial metabolism disease; is a Premature Aging
